Berger disease
Homo sapiens, Enrichr library Rare Diseases GeneRIF ARCHS4 Predictions

Set type: genes associated with a disease
Resource: https://www.ncbi.nlm.nih.gov/gene/about-generif

Genes (200):
ACSL1 ADA2 ADAM8 ADGRE2 ADORA2A ALOX5 AMPD3 AOAH AP5B1 APOBR AQP9 ARAP1 ARHGAP27 ARRB2 BCL3 BCL6 C1QA C1QC C2 C3AR1 C5AR1 CASP5 CCR1 CCR5 CCRL2
CD14 CD163 CD274 CD302 CD4 CD68 CEBPB CHST15 CLEC4E CREG1 CSF1R CSF2RB CTDSP1 CTSB CTSH CTSS CTSZ CXCL16 CXCL3 CYBB CYP27A1 CYP4F3 CYTH4 DHX58 EFHD2
EHBP1L1 EHD1 ELF4 ELL EMILIN2 FCER1G FCGR3A FCGRT FGR FLVCR2 FMNL1 FTL GBP2 GK GMIP GNAI2 GPR84 GPSM3 GRN HCK HCLS1 HELZ2 HK3 HLA-A HLA-E
ICAM1 IFI30 IFNGR2 IL10RA IL13RA1 IL17RA IL6R IRAK2 IRF1 IRF5 ITGAX ITM2B KCNQ1 LACTB LAPTM5 LCP2 LGALS9 LILRA6 LILRB1 LILRB2 LILRB3 LILRB4 LILRB5 LITAF LRG1
LRP10 LRRC25 LYN MAN2B1 METRNL MGAT1 MMP19 MOB3C MPEG1 MSC MVP MX2 MYO1F MYO9B NADK NCF1 NCF1B NCF1C NCF2 NCF4 NFAM1 NFKB1 NFKB2 NINJ1 NOD2
NPL OGFR OSCAR PARP10 PARP12 PFKFB3 PIK3AP1 PIK3R5 PILRA PLAUR PLEKHO1 PLEKHO2 PPP1R18 PRKCD PSAP PTAFR RAB7B RELB RHOG RNF149 RNF19B RPS6KA1 RXRA SBNO2 SECTM1
SIGLEC1 SIGLEC14 SIGLEC9 SIRPA SLC11A1 SLC15A3 SLC2A6 SLC43A2 SLC7A7 SLCO2B1 SMAP2 SOCS3 SOD2 SPHK1 SPI1 SQOR SRC STAB1 STAT6 STK40 STX11 STXBP2 SUSD6 TAP1 TBXAS1
TCIRG1 THEMIS2 TICAM1 TLR2 TLR4 TLR8 TMBIM1 TMEM127 TNFAIP2 TNFRSF14 TNFRSF1A TNFRSF1B TNIP1 TOM1 TRAF1 TRIM25 TYMP TYROBP UNC93B1 VASP VAV1 VNN1 VSIR WAS ZC3H12A
